Disease: Premature arteriosclerosis
Species: Homo sapiens
Database: DisGeNET, all sources
UMLS: C1848486
Class: Disease or Syndrome

Score 0.1 to 0.3 (8):
APOB LDLR LMNA WRN LDLRAP1 ABCG5 ABCG8 PCSK9

Score below 0.1, mostly text-mined (1):
LPL
